complement binding
Sus scrofa, Gene Ontology annotations

Binding to a component or product of the complement cascade.

Identifier: GO:0001848
Parent terms: is a protein binding
Child terms with annotated genes: complement component C1q complex binding (7); complement component C3a binding (1); complement component C3b binding (2); complement component C4b binding (1)
Aspect: molecular function
Evidence codes: IBA biological aspect of ancestor

Genes annotated directly (1):
- CD59 (CD59 molecule): enables, IBA

Further genes annotated to more specific terms (10):
MASP2 CALR MEGF10 CD93 LOC396842 CFH PTX3 A0A8W4FJ20 APCS PHB1
